Organism: Candida albicans SC5314
Source: Gene Ontology annotations
Aspect: biological process
Evidence codes: IBA biological aspect of ancestor

Genes annotated directly (1):
- CAALFM_C103270WA (putative peptide hydrolase): involved in, IBA

GO term: protein-DNA covalent cross-linking repair
The removal of covalent cross-link between DNA and a protein.
Identifier: GO:0106300
Synonyms: resolution of protein-DNA covalent cross-linking
Parent terms: is a DNA repair
